Organism: Canis lupus familiaris
Source: Gene Ontology annotations
Aspect: biological process
Evidence codes: IBA biological aspect of ancestor; IEA electronic annotation

Genes annotated directly (2):
- GPR61 (G protein-coupled receptor 61): involved in, IBA; IEA
- GPR62 (G protein-coupled receptor 62): involved in, IBA; IEA

GO term: ligand-independent adenylate cyclase-activating G protein-coupled receptor signaling pathway
A G protein-coupled receptor signaling pathway in which the receptor constitutively activates adenylate cyclase, without binding to an agonist.
Identifier: GO:0038035
Parent terms: is a adenylate cyclase-activating G protein-coupled receptor signaling pathway; is a signal transduction in absence of ligand
